GO term: dolichol kinase activity
Species: Rattus norvegicus
Database: Gene Ontology annotations
Description: Catalysis of the reaction: CTP + dolichol = CDP + dolichyl phosphate.
Identifier: GO:0004168
Parent terms: is a kinase activity; is a phosphotransferase activity, alcohol group as acceptor
Aspect: molecular function
Evidence codes: IBA biological aspect of ancestor; IEA electronic annotation; ISO sequence orthology

Genes annotated directly (1):
- Dolk (dolichol kinase): enables, IEA; IBA; ISO
